# homocystinuria-megaloblastic anemia cblE type

Organism: Rattus norvegicus
Source: Alliance of Genome Resources disease annotations
Evidence codes: IEA electronic annotation

An amino acid metabolic disorder characterized by failure of cells to incorporate methyltetrahydrofolate into methionine and somewhat variable features that include delayed psychomotor development, hypotonia, megaloblastic anemia, homocystinuria, and hypomethioninemia that has material basis in homozygous or compound heterozygous mutation in the MTRR gene on chromosome 5p15.31.

Associated genes (1):
- Mtrr (5-methyltetrahydrofolate-homocysteine methyltransferase reductase): implicated via orthology, IEA based on MTRR (Hsa)

Identifier: DOID:0112255
Synonyms: functional methionine synthase deficiency type cblE; HMAE; HOMOCYSTINURIA-MEGALOBLASTIC ANEMIA, cblE COMPLEMENTATION TYPE; homocystinuria-megaloblastic anemia due to defect in cobalamin metabolism, cblE complementation type; Methylcobalamin Deficiency, CblE Type; Vitamin B12-Responsive Homocystinuria, CblE Type
Parent terms: is a autosomal recessive disease; is a Homocystinuria-Megaloblastic Anemia
